Set: GALT
Species: Homo sapiens
Database: Harmonizome dataset Pathway Commons Protein-Protein Interactions
Description: galactose-1-phosphate uridylyltransferase. Galactose-1-phosphate uridyl transferase (GALT) catalyzes the second step of the Leloir pathway of galactose metabolism, namely the conversion of UDP-glucose + galactose-1-phosphate to glucose-1-phosphate + UDP-galactose. The absence of this enzyme results in classic galactosemia in humans and can be fatal in the newborn period if lactose is not removed from the diet. The pathophysiology of galactosemia has not been clearly defined. Two transcript variants encoding different isoforms have been found for this gene. [provided by RefSeq, Apr 2012] (NCBI Entrez Gene Database, 2592)
Link: http://www.ncbi.nlm.nih.gov/gene/2592
Set type: interacting protein
Association: protein-protein associations from low-throughput or high-throughput protein-protein interaction data
Measurement: association by data aggregation

Genes (4):
- TAF1 (TATA-box binding protein associated factor 1)
- TMED9 (transmembrane p24 trafficking protein 9)
- TRIP13 (thyroid hormone receptor interactor 13)
- UBC (ubiquitin C)
